Organism: Danio rerio
Source: Alliance of Genome Resources disease annotations
Evidence codes: IEA electronic annotation; TAS traceable author statement

Associated genes (10):
- abcd4 (ATP binding cassette subfamily D member 4): implicated, TAS (wk1) PMID:31113616; TAS PMID:31113616
- calr3a (calreticulin 3a): marker via orthology, IEA based on Calr (Rno)
- cbsa (cystathionine beta-synthase a): marker via orthology, IEA based on Cbs (Rno)
- cbsb (cystathionine beta-synthase b): marker via orthology, IEA based on Cbs (Rno)
- cd40lg (CD40 ligand): implicated via orthology, IEA based on Cd40lg (Rno)
- cfl1 (cofilin 1): marker via orthology, IEA based on Cfl1 (Rno)
- gpx3 (glutathione peroxidase 3): marker via orthology, IEA based on GPX3 (Hsa)
- mtr (5-methyltetrahydrofolate-homocysteine methyltransferase): marker via orthology, IEA based on Mtr (Rno)
- pon1 (paraoxonase 1): marker via orthology, IEA based on PON1 (Hsa)
- tcn2 (transcobalamin II): implicated, TAS (zf3057) PMID:34132337

Further genes annotated to more specific terms (3):
- mmachc (metabolism of cobalamin associated C)
- prdx1 (peroxiredoxin 1)
- thap11 (THAP domain containing 11)

Disease: vitamin B12 deficiency
A vitamin metabolic disorder that results from low blood levels of vitamin B12.
Identifier: DOID:0050731
Synonyms: cobalamin deficiency; hypocobalaminemia; vitamin B12 deficiencies
Parent terms: is a vitamin metabolic disorder; is a Vitamin B Deficiency
Child terms with annotated genes: methylmalonic aciduria and homocystinuria type cblC (3); transcobalamin II deficiency (1)
